# platelet-activating factor acetyltransferase activity (GO:0047179)

Organism: Rattus norvegicus
Source: miEAA, GO Annotations indirect mature

microRNAs (1):
rno-miR-139-5p
